Set: regulation of translational termination
Species: Homo sapiens
Database: Harmonizome dataset GO Biological Process Annotations 2015
Description: Any process that modulates the frequency, rate or extent of translational termination. (Gene Ontology, GO_0006449)
Link: http://amigo.geneontology.org/amigo/term/GO:0006449
Set type: biological process

Genes (8):
EIF5A, EIF5A2, EIF5AL1, ETF1, MTRF1, OGFOD1, RIDA, UPF1
